Organism: Caenorhabditis elegans
Source: WormEnrichr library GO Molecular Function 2018
Set type: genes annotated to a Gene Ontology molecular function

Genes (12):
C49H3.3, cdc-73, ctr-9, elof-1, elpc-4, gtf-2E1, pafo-1, pcf-11, rcq-5, sig-7, spt-4, tag-343

Gene set: basal RNA polymerase II transcription machinery binding (GO:0001099)
